# plexiform neurofibroma

Organism: Rattus norvegicus
Source: Alliance of Genome Resources disease annotations
Evidence codes: IEA electronic annotation

A type of neurofibroma manifesting as a diffuse overgrowth of subcutaneous tissue, usually involving the face, scalp, neck, and chest but occasionally occurring in the abdomen or pelvis. The tumors tend to progress, and may extend along nerve roots to eventually involve the spinal roots and spinal cord. This process is almost always a manifestation of NEUROFIBROMATOSIS 1. (From Adams et al., Principles of Neurology, 6th ed, p1016; J Pediatr 1997 Nov;131(5):678-82)

Associated genes (1):
- Nf1 (neurofibromin 1): implicated via orthology, IEA based on NF1 (Hsa)

Identifier: DOID:5151
Synonyms: Elephantiasis Neuromatosis; Pachydermatocele; Plexiform Neurofibromas; Plexiform Neuroma; Plexiform Neuromas; Tumor Royale
Parent terms: is a neurofibroma
